Disease: Reflex, Biceps, Absent
Species: Homo sapiens
Database: DisGeNET, curated associations
UMLS: C0558847
Class: Finding

Associated genes (5):
- ABAT (4-aminobutyrate aminotransferase): score 0.30; CTD; 1 papers
- CHRNB2 (cholinergic receptor nicotinic beta 2 subunit): score 0.30; CTD; 1 papers
- PMP22 (peripheral myelin protein 22): score 0.30; CTD; 1 papers
- ATXN7 (ataxin 7): score 0.30; CTD; 1 papers
- TTPA (alpha tocopherol transfer protein): score 0.30; CTD; 1 papers
